# PMC10248086-BLOODA ADV-2022-008787-mmc5.xlsx-MYB-TF MYB

Organism: Homo sapiens
Source: Enrichr library Rummagene transcription factors
Set type: gene sets mined from supplementary tables of open-access papers
Resource: https://rummagene.com/

Genes (62):
- TAL1 (TAL bHLH transcription factor 1, erythroid differentiation factor)
- SP1 (Sp1 transcription factor)
- WT1 (WT1 transcription factor)
- HDAC2 (histone deacetylase 2)
- NFATC1 (nuclear factor of activated T cells 1)
- TWIST1 (twist family bHLH transcription factor 1)
- TP53 (tumor protein p53)
- ETS2 (ETS proto-oncogene 2, transcription factor)
- NF1 (neurofibromin 1)
- SIRT1 (sirtuin 1)
- CTCF (CCCTC-binding factor)
- CIITA (class II major histocompatibility complex transactivator)
- JUN (Jun proto-oncogene, AP-1 transcription factor subunit)
- TCF4 (transcription factor 4)
- HDAC1 (histone deacetylase 1)
- ATF1 (activating transcription factor 1)
- PYHIN1 (pyrin and HIN domain family member 1)
- MYBL2 (MYB proto-oncogene like 2)
- PRDM1 (PR/SET domain 1)
- HOXA10 (homeobox A10)
- NCOA3 (nuclear receptor coactivator 3)
- CEBPE (CCAAT enhancer binding protein epsilon)
- TCF3 (transcription factor 3)
- RELA (RELA proto-oncogene, NF-kB subunit)
- EP300 (EP300 lysine acetyltransferase)
- JUND (JunD proto-oncogene, AP-1 transcription factor subunit)
- PAX2 (paired box 2)
- PGR (progesterone receptor)
- ESR1 (estrogen receptor 1)
- TBP (TATA-box binding protein)
- RUNX1 (RUNX family transcription factor 1)
- CEBPA (CCAAT enhancer binding protein alpha)
- HOXA1 (homeobox A1)
- CREB1 (cAMP responsive element binding protein 1)
- TWIST2 (twist family bHLH transcription factor 2)
- GATA2 (GATA binding protein 2)
- POU2F1 (POU class 2 homeobox 1)
- NFKB1 (nuclear factor kappa B subunit 1)
- LEF1 (lymphoid enhancer binding factor 1)
- GATA1 (GATA binding protein 1)
- RUNX3 (RUNX family transcription factor 3)
- SP3 (Sp3 transcription factor)
- YY1 (YY1 transcription factor)
- MNDA (myeloid cell nuclear differentiation antigen)
- STAT6 (signal transducer and activator of transcription 6)
- EGR1 (early growth response 1)
- RFX1 (regulatory factor X1)
- FOXA1 (forkhead box A1)
- FLI1 (Fli-1 proto-oncogene, ETS transcription factor)
- SATB1 (SATB homeobox 1)
- PAX5 (paired box 5)
- AR (androgen receptor)
- NR3C1 (nuclear receptor subfamily 3 group C member 1)
- SPI1 (Spi-1 proto-oncogene)
- SMAD4 (SMAD family member 4)
- STAT3 (signal transducer and activator of transcription 3)
- ETS1 (ETS proto-oncogene 1, transcription factor)
- RARA (retinoic acid receptor alpha)
- E2F1 (E2F transcription factor 1)
- TFAP2A (transcription factor AP-2 alpha)
- IRF1 (interferon regulatory factor 1)
- PPARG (peroxisome proliferator activated receptor gamma)

Study: PMC10248086
